# anterograde dendritic transport of messenger ribonucleoprotein complex

Organism: Sus scrofa
Source: Gene Ontology annotations
Aspect: biological process
Evidence codes: IBA biological aspect of ancestor; IEA electronic annotation

The directed movement of a messenger ribonucleoprotein complex along microtubules in nerve cell dendrites towards the postsynapse.

Genes annotated directly (2):
- STAU2 (staufen double-stranded RNA binding protein 2): involved in, IBA
- KIF5C (kinesin family member 5C): involved in, IEA

Identifier: GO:0098964
Synonyms: anterograde dendritic transport of mRNA RNP complex
Parent terms: is a anterograde dendritic transport
